ketone biosynthetic process
Aspergillus nidulans FGSC A4, Gene Ontology annotations

The chemical reactions and pathways resulting in the formation of ketones, a class of organic compounds that contain the carbonyl group, CO, and in which the carbonyl group is bonded only to carbon atoms. The general formula for a ketone is RCOR, where R and R are alkyl or aryl groups.

Identifier: GO:0042181
Synonyms: ketone anabolism; ketone biosynthesis; ketone formation; ketone synthesis
Parent terms: is a ketone metabolic process; is a small molecule biosynthetic process
Child terms with annotated genes: asperthecin biosynthetic process (6); asperfuranone biosynthetic process (4); emodin biosynthetic process (1); shamixanthone biosynthetic process (4); monodictyphenone biosynthetic process (9); quinone biosynthetic process (26); xanthone-containing compound biosynthetic process (4)
Aspect: biological process
Evidence codes: IEA electronic annotation

Genes annotated directly (3):
- ANIA_01743 (2-hexaprenyl-6-methoxy-1,4-benzoquinone methyltransferase): involved in, IEA
- mdpG: involved in, IEA
- aptA: involved in, IEA

Further genes annotated to more specific terms (44):
- ANIA_10624 (uncharacterized protein)
- ANIA_10440 (complex I NDUFA9 subunit family protein)
- ANIA_01999 (3-demethylubiquinone-9 3-methyltransferase)
- mdpE
- ANIA_06572 (protein kinase COQ8)
- mdpK
- afoC
- ANIA_03228 (4-hydroxybenzoate octaprenyltransferase pkfE)
- coq4 (ubiquinone biosynthesis protein COQ4)
- afoF
- napA
- afoG
- ANIA_04002 (uncharacterized protein)
- ANIA_06091 (Zn(II)2Cys6 transcription factor)
- horA (ubiquinone biosynthesis protein COQ11)
- xptA
- tdiE
- ANIA_10340 (trans-hexaprenyltranstransferase)
- ANIA_08125 (putative C6 transcription factor)
- afoD
- COQ7
- ANIA_03738 (uncharacterized protein)
- tdiD
- aflR
- tdiB
- ANIA_08918 (Zn(II)2Cys6 transcription factor)
- mdpF
- mdpD
- ANIA_09032 (2,4,5-trihydroxytoluene oxygenase)
- ausN
- ANIA_10888 (putative monooxygenase)
- stcA
- rsmA (protein rsmA)
- mdpB
- ANIA_10787 (uncharacterized protein)
- mdpL
- COQ6
- aptC
- ANIA_03596 (flavin reductase family protein)
- aptB
- tdiA
- tdiC
- xptC
- orsA
